Organism: Homo sapiens
Source: ChIP-Atlas target genes
Method: ChIP-seq peaks within 1 kb of the transcription start site, averaged over public experiments; at most 1,000 genes are listed

Genes ranked by mean peak score (1000):
AURKAIP1 KLHL27 PSMD3 PRCC SELENOT SUGT1 ATG2A INTS2 CNOT4 FAM227B DTWD1 PCBP2 CCDC7 KDELR1 EPB41L5 ZMPSTE24 DNAJC25-GNG10 DNAJC25 VWA8 INO80D TMEM68 TGS1 MTIF2 ZNHIT2 PSMD14
TEFM OTUD7B SETD2 VRK2 GSTA4 IQSEC3 CCDC88A TMA16 CFAP298-TCP10L CFAP298 EFCAB13 MED26 CAPRIN1 ZNF319 USB1 ITGB5 TMEM41A ZCCHC3 ZMYND11 TIGD1 EIF4E2 DCAF5 CDK5RAP1 FBXW4 NSD3
MARK2 NIPBL POLG UBE2J1 CCDC150 ERCC6L2 NDFIP1 TNPO1 DAXX ZNF639 ANKAR QSER1 SUPT16H DCAF10 ALG13 TMEM14A ZNF846 UBAP2L LTAP1 RANGAP1 DNAJC6 FAABTP CPLX2 GCFC2 MRPL21
IGHMBP2 ANKRD52 FGFBP3 UPF1 MARCHF7 CILK1 EYA1 SP6 SEC11A AMACR BLOC1S6 RPL37 AP5S1 CHGB AP3S2 DHRS7 ZC3H7B SOD2 SCRT2 REXO4 ANKRD40 QRICH1 PNMT SMPD3 ZNF337
RALGAPA1 GALNT2 WDR26 DDX59 ZBTB7A MRPL58 TMED3 KATNBL1 DTD2 YBEY MCM3AP TARS3 CAPN15 SLC33A1 AFG2B GATM NSMAF ANKRD36 ZFYVE9 HECTD1 MOB4 SYPL1 VCP DMTF1 NPAS4
SLC35A3 PYURF PIGY HERC3 NET1 METTL9 ANKHD1-EIF4EBP3 ANKHD1 SFT2D3 PKP4 RNF125 ZNF143 ABCC6 NPC1 H2BC14 H2AC14 BEND3 LSG1 SCYL1 IMPA2 ERN1 KCMF1 PDCD2 DCP1A PIP4P2
ARHGEF7 AHI1 TRIM36 SEC24B KDM3B H4C15 H4C14 SH3GLB1 CEP85L ANKLE2 FER RAB32 PPFIA3 C19orf73 TSC22D2 EGLN1 ALDH3A2 C2orf69 ADPRHL1 TRERF1 BCAP29 H4C11 APBA1 RBM17 NT5DC1
PARP2 PROS1 LTBR GPCPD1 RNF14 ZC3HC1 TMEM242 SNRPG GADD45A PSMG2 H4C12 DDX1 CAPN2 RAD54L2 ITGAV TMEM60 PHTF2 CCDC126 PCBD2 ANKRD36B CRTC1 DNM1L CERS6 LATS1 JRK
CEP76 SLC39A13 MRPL40 HIRA ABHD12 ZSCAN22 PLEKHM3 NAA20 TRDMT1 HDDC2 ZNF564 TOP2B SLTM NMI WTAP RALY TP53I3 DRG2 HEATR5A H2BC17 H2AC17 NRF1 RIMBP3C RIMBP3B PON2
CCDC148 TMC7 NFE2L2 INAFM2 TP53RK ACYP2 TIPARP NUPR1 SOAT1 H3-3A WDR53 FBXO45 USPL1 HMGB1 USP18 COL19A1 MAN2C1 TNIP1 ACBD6 MIS18BP1 STX16 FEM1C DCUN1D1 MCM7 AP4M1
H2BC13 H2AC13 NOTCH2NLC MTRNR2L2 CLCC1 NDUFAF1 SCO1 ADPRM FEZ2 CMPK2 IMP4 VMA22 UBE2L3 DCAKD CIZ1 PSME1 RASAL2 HNRNPLL H3C4 H2BC7 H2AC7 ANKRD36C PIK3C2B NIPSNAP2 IL1R1
EXOSC8 RBM45 LRRD1 CNOT6L NSFL1C CPE PELI1 SCAND1 PPP1R9B TMEM50B SGK3 DEF8 HES3 NOXA1 CCNC NOTCH2NLB RTN4 MBTPS2 CAPRIN2 PIK3R1 CDKN2C ARID3A ATP1B3 SRXN1 PCTP
DNAH14 SESN1 DESI2 ATAD2B EPM2A BARHL1 MTFR1 DYNLT2 ERMARD MTOR RMDN2 PHACTR2 TMBIM4 CLIP1 ACOT6 METTL8 DCAF17 SLC24A1 INTS14 PPP1R3C FBXO30 CLSPN ACVR1 TRAM2 TMEM87B
LRRC37A3 RRM2B TAF5 ZNF638 DLD ZFYVE16 FBXO6 AK3 CUL3 KIF21A MTRNR2L8 TATDN3 NSL1 C17orf75 NOCT SLC25A40 DBF4 PDE11A AGO3 OARD1 NFYA NDFIP2 MRPL44 AKAP9 THEM4
TSEN15 ALDH5A1 NUDT4 TOR1B CPPED1 XKR7 RDH14 RIMBP3 SYNPO2 TMEM230 SLC22A5 RWDD1 MXD1 STEAP2 ATL2 COX5A PERP SNX3 MED23 PHF8 ARPC1A SMIM20 ABCB10 TFAM CDC27
KMT2C GAREM1 STXBP5 RAB37 ARL6IP1 IPPK TMEM131 RSPH3 RCN2 NFU1 NCOA7 NAA25 FAM177A1 C5orf24 TIGD6 HMGXB3 ZNF277 DOCK4 BIRC2 WDR25 WARS1 ASPH TSGA10 CORO2A C2orf15
MFAP3 FAM114A2 PSMA1 INPP5F H2BC8 H2AC8 ZNF579 ZNF423 YAF2 WDR11 PKIG NDUFV3 ROMO1 NFS1 TLK2 EIF3D BMP1 LAMC1 NOTCH2 POGK KLHL12 DPY19L4 TLL2 VAMP5 USP47
SRD5A3 TMEM106B ACVR1C H2BC11 H2AC11 FBXO4 EXOSC3 LARP1B TSPAN10 NPLOC4 FAM3C PPP3CC SRGAP1 YIPF3 POLR1C SLC25A21 EPHX1 STX7 CLOCK CD2AP JAK2 ELAC1 SMG1 DHRS13 PLGRKT
EEF1AKMT2 NUDT3 SENP6 AFF1 VARS2 FRMD3 NOTCH2NLA GKAP1 DOCK8 MAP2K2 C6orf47 DPY19L3 CTCF AFG3L2 ZSWIM7 TTC19 MAP3K4 USP3 RFX1 NABP1 CEP135 CAPN7 GTF3C2 CDKN2AIP ZNF410
HIBCH GPBP1 COMMD7 AFDN SLC66A3 ATG5 SYT7 ASCC3 SF3A3 SPATC1L FAM228B DSTYK INTS12 GSTCD BAG2 TAP2 CRYZL2P-SEC16B CCNL1 SLC60A2 ZNF706 ZKSCAN2 TMEM63A GATAD2A ZNF397 SNAP47
JMJD4 RBX1 LAMA2 DIS3L CYREN SPATA6L PLPP6 BHMT2 COX18 CCDC107 ACTC1 RANBP9 PTBP3 TTC21B VPS13B SERPINB1 UTP3 REL SNX9 CTBS MTHFD2L CRPPA GOT2 ZNF326 VPS36
USP10 ELMO2 MRPL39 CCPG1 PIERCE2 RNF146 NMNAT1 LZIC ZNF596 CEP350 DYNLT1 CHRM4 EXOSC6 PPIP5K2 GIN1 CMTR2 ADAMTSL4 NRL DCAF11 BBS5 TACO1 SARAF KLHL9 SNRPB GBE1
TMX4 DENND1B API5 JMJD1C RAB18 PRKCQ VPS26C TMEM70 CHEK1 AZIN1 EIF2D CCAR2 HNRNPD AGA UBR2 CNIH1 PKIB EEF2K TLCD5 OIP5 NUSAP1 SF3B6 ARFGEF2 TNFAIP3 GMPS
FHIP2A PDZD2 ING2 H3C13 EML5 MERTK DMTN CTDP1 ZNRF2 DDX42 CCDC47 NELFA FAM171A2 SCN9A ESYT2 BAZ2B SCAF8 MTM1 USP38 PDLIM5 AKAP7 RNF38 ANO10 STX18 SATB2
RNPEP DNAJC24 DCDC1 CMBL ANO6 ARID2 SNX13 RUVBL1 BRMS1L TRMU SLC30A5 MRPS34 EME2 ADGRG6 RMDN1 PEX3 CPNE3 ADAT2 NDEL1 RETSAT LRP6 SNX17 EIF2B4 ATF3 RICTOR
TGFBR3 CARS2 SPRED2 TPX2 ATP23 CTSL OLA1 TMEM50A INTS8 SEC22C RPAP2 GLMN ZNF777 PLOD1 SEC23A PRPF19 TOP3B BICDL1 UGCG PLD1 DPY30 MTHFR CLCN6 NCOA4 FDX1
ZC3H6 MTCL2 POLR3B DST ATP7B ALG11 USP53 MAD1L1 GXYLT1 RSAD1 ZFP30 DPH7 KLHL20 TRIP12 SH3TC1 H3C2 FBXO36 STMP1 REPS1 NETO2 OSGIN2 FAM53C CDC25C UBXN4 TRAK2
STRADB PTDSS1 NFKBIA MTERF3 IQUB ELF2 CYP27A1 COCH HAUS4 REEP5 NUDT4B PITRM1 WHAMM COMMD3-BMI1 COMMD3 H6PD FOSL2 EIF4ENIF1 VPS4A KCTD5 DHRS4 FOSL1 UBXN2A POLM CTNNBIP1
FARP2 KIF2A TPD52L2 ETS2 ARID1A B3GNT2 PIGH DNAJC9 ZNF84 SP3 SPIRE2 H3C15 H3C14 TPD52 SLC35F5 ZBED11 LIMS1 BIRC6 SPTBN1 MTMR10 EBF1 ZSCAN9 PIGF CRIPT PARD6B
TRIM4 H2AX GNPNAT1 RPLP1 HACD2 CTR9 GTF2H2C_2 FAM43A SS18L2 GTPBP3 NIPA1 CAMTA2 FERMT1 WEE1 PRELID2 AGK SMIM19 SLC20A2 NFAT5 GTF2H2C FAM241A CEP192 KANSL1 PLAA PDXDC1
IFT74 DOCK7 VEZT FGD6 SIRT1 FOXJ3 PGBD1 ECE1 FBXO22 SECISBP2L ALMS1 CYP4V2 CITED2 PCYT1A FRG1 RBCK1 LUC7L2 DNM1 ZNF862 HEBP2 OSBPL3 DR1 STMN3 MAP3K8 CEP57L1
TUBB4B KAZALD1 ZNF391 RAB11FIP2 MAT2A GYG1 TM9SF1 RGPD8 RGPD6 RGPD5 CLYBL BICD1 PPM1B MPPE1 CTNNB1 CNKSR3 PPA2 DCHS2 TM9SF3 SLC39A14 HEXB WRNIP1 TDP2 IDE DNAJC19
ACOT13 MRPL38 UBE2K SMARCD2 LRRFIP2 ANKEF1 POLR3E DHX30 ZBTB45 USP30 ANKRD39 VDAC2 ACTR2 ZBTB25 ZBTB1 NAAA ERO1A TOR4A CORO6 MARCHF5 CPEB3 PYCR2 DDHD2 CPQ STEAP1
SHROOM1 SCAND3 ZRANB3 R3HDM1 OTX1 H3C10 KDM2A ZNF878 CD24 ZBTB3 MFF FAM168B EXOSC4 SGK1 USP2 VPS9D1 TP53BP2 MRPL16 GDF5 CEP250 ANXA4 STEAP3 CEBPG LUC7L3 USP4
ANTXR2 UNC13B PRKRA PJVK PDIA4 AHNAK DIP2B ZNFX1 ZNF181 ZFP64 NEK9 TOP1 TMEM229B PLEKHH1 FNBP4 DAG1 CREM HIPK3 DYNC2I2 PKN2 COMT ZC3H12C SMIM3 PAIP1 FILIP1L
BEND6 ARHGEF11 SLC25A51 RAP2C FZD5 ZMYND8 STRIP2 CCSER2 SEC31A DNAAF2 STK3 SRP54 WDR41 TK2 IST1 USP25 ACSL3 ZC3H14 ENHO ZNF770 STK38L MBTPS1 ZNF18 TET3 FAIM
USP31 SIRT5 MAVS MANSC4 KLHL42 H2AZ2 HSPA9 COPZ1 TMED8 SAMD15 ARIH1 ITPR2 ZNF697 MTMR6 MCU RNF103 KMT2A SLC35D2 FAM162A MIX23 SERPINB6 PPIC STK39 CCDC6 DUSP1
TRIM24 LNPEP SSBP1 ZNF398 SERTAD2 PCNX4 H4C3 TEAD3 ROCK1 LEMD2 IL1RAP MED18 CEP68 HACE1 GLTPD2 PIAS3 CLTC DPP9 ANGEL2 SRSF2 MFSD11 HNRNPF FKBP5 SMC6 LZTS2
ITGB1 GEN1 RABGAP1L KATNA1 JAK1 PIK3R3 TRIB3 MACROD1 CPSF1 PPP3CB ECHDC2 ARFGEF3 ACSS2 STX6 RBBP6 POGLUT3 C1orf53 TLN1 GTF2H2 CREB3 LRCH3 ITPRIPL2 DMAP1 DPP3 PEX39
NDUFAF6 CSRNP2 TOB1 SLC35F2 CPLANE1 OSER1 PRRC2A TTC8 PPIL1 ZNF746 DECR1 SULT6B1 RNF7 IL18R1 CEBPZOS NUDT18 TXNDC11 PREPL NFKBIE CAMKMT BICRA EEFSEC SPIDR NUAK2 MTF2

Factor: UBTF (upstream binding transcription factor)
